Organism: Homo sapiens
Source: CellMarker 2.0 (part 2 of 3)
Tissue: Lung
Condition: normal

Marker genes, continued:
- GEMIN8: single-cell sequencing (PMID 30069046)
- GFOD2: single-cell sequencing (PMID 30069046)
- GGA1: single-cell sequencing (PMID 30069046)
- GGPS1 (geranylgeranyl diphosphate synthase 1): single-cell sequencing (PMID 30069046)
- GGT8P: single-cell sequencing (PMID 30069046)
- GJD4: single-cell sequencing (PMID 30069046)
- GK5 (glycerol kinase 5): single-cell sequencing (PMID 30069046)
- GLB1L: single-cell sequencing (PMID 30069046)
- GMEB1: single-cell sequencing (PMID 30069046)
- GNB4: single-cell sequencing (PMID 30069046)
- GNB5: single-cell sequencing (PMID 30069046)
- GNE: single-cell sequencing (PMID 30069046)
- GNRHR2: single-cell sequencing (PMID 30069046)
- GOLGA2: single-cell sequencing (PMID 30069046)
- GOLGA2P5: single-cell sequencing (PMID 30069046)
- GOLGA6L10: single-cell sequencing (PMID 30069046)
- GOLGA6L4: single-cell sequencing (PMID 30069046)
- GOLGA6L9: single-cell sequencing (PMID 30069046)
- GOLGA8A: single-cell sequencing (PMID 30069046)
- GON4L: single-cell sequencing (PMID 30069046)
- GOPC (golgi associated PDZ and coiled-coil motif containing): single-cell sequencing (PMID 30069046)
- GP2: single-cell sequencing (PMID 30069046)
- GPATCH2: single-cell sequencing (PMID 30069046)
- GPR155: single-cell sequencing (PMID 30069046)
- GPR82 (G protein-coupled receptor 82): single-cell sequencing (PMID 30069046)
- GRAMD1B: single-cell sequencing (PMID 30069046)
- GREB1 (growth regulating estrogen receptor binding 1): single-cell sequencing (PMID 30069046)
- GRK3 (G protein-coupled receptor kinase 3): reported as ADRBK2; single-cell sequencing (PMID 30069046)
- GRTP1: single-cell sequencing (PMID 30069046)
- GSDMB: single-cell sequencing (PMID 30069046)
- GSG1: single-cell sequencing (PMID 30069046)
- GSTM3: single-cell sequencing (PMID 30069046)
- GSTTP2: single-cell sequencing (PMID 30069046)
- GTF2F1 (general transcription factor IIF subunit 1): single-cell sequencing (PMID 30069046)
- GTF2H2: single-cell sequencing (PMID 30069046)
- GTF2H2B (general transcription factor IIH subunit 2B (pseudogene)): single-cell sequencing (PMID 30069046)
- GTF2H3: single-cell sequencing (PMID 30069046)
- GTF2H5: single-cell sequencing (PMID 30069046)
- GTPBP10: single-cell sequencing (PMID 30069046)
- GUCA1B: single-cell sequencing (PMID 30069046)
- GUSBP15: reported as SMA5; single-cell sequencing (PMID 30069046)
- GUSBP3: single-cell sequencing (PMID 30069046)
- H1-10-AS1: reported as H1FX-AS1; single-cell sequencing (PMID 30069046)
- HAUS3: single-cell sequencing (PMID 30069046)
- HCAR1: single-cell sequencing (PMID 30069046)
- HCG11: single-cell sequencing (PMID 30069046)
- HEATR3 (HEAT repeat containing 3): single-cell sequencing (PMID 30069046)
- HECTD4: single-cell sequencing (PMID 30069046)
- HERC2P2: single-cell sequencing (PMID 30069046)
- HERC2P9: single-cell sequencing (PMID 30069046)
- HIP1 (huntingtin interacting protein 1): single-cell sequencing (PMID 30069046)
- HIPK1-AS1: single-cell sequencing (PMID 30069046)
- HLA-J: single-cell sequencing (PMID 30069046)
- HLTF: single-cell sequencing (PMID 30069046)
- HNF1A-AS1: single-cell sequencing (PMID 30069046)
- HNRNPU: reported as HNRNPU-AS1; single-cell sequencing (PMID 30069046)
- HSCB: single-cell sequencing (PMID 30069046)
- HSH2D: single-cell sequencing (PMID 30069046)
- HSPA4L: single-cell sequencing (PMID 30069046)
- HTATSF1P2: single-cell sequencing (PMID 30069046)
- HYCC2: single-cell sequencing (PMID 30069046)
- IBA57: single-cell sequencing (PMID 30069046)
- ICA1L: single-cell sequencing (PMID 30069046)
- IDO1: single-cell sequencing (PMID 30069046)
- IFI44L (interferon induced protein 44 like): single-cell sequencing (PMID 30069046)
- IFT38: single-cell sequencing (PMID 30069046)
- IFT80: single-cell sequencing (PMID 30069046)
- IGF2BP2: single-cell sequencing (PMID 30069046)
- IGSF9: single-cell sequencing (PMID 30069046)
- IKBIP: single-cell sequencing (PMID 30069046)
- IKBKB: single-cell sequencing (PMID 30069046)
- IKZF2: single-cell sequencing (PMID 30069046)
- IKZF3 (IKAROS family zinc finger 3): single-cell sequencing (PMID 30069046)
- IKZF4: single-cell sequencing (PMID 30069046)
- IL10: single-cell sequencing (PMID 30069046)
- IL10RB: single-cell sequencing (PMID 30069046)
- IL17RA: single-cell sequencing (PMID 30069046)
- IL17RE: single-cell sequencing (PMID 30069046)
- IL23R: single-cell sequencing (PMID 30069046)
- IL27RA: single-cell sequencing (PMID 30069046)
- IL6R: single-cell sequencing (PMID 30069046)
- ILF3-DT: reported as ILF3-AS1; single-cell sequencing (PMID 30069046)
- INE1: single-cell sequencing (PMID 30069046)
- INE2 (inactivation escape 2): single-cell sequencing (PMID 30069046)
- INGX: single-cell sequencing (PMID 30069046)
- INKA2: reported as FAM212B; single-cell sequencing (PMID 30069046)
- INTS6L (integrator complex subunit 6 like): reported as DDX26B; single-cell sequencing (PMID 30069046)
- INTU: single-cell sequencing (PMID 30069046)
- IP6K1: single-cell sequencing (PMID 30069046)
- IPO5P1: single-cell sequencing (PMID 30069046)
- ISG20L2: single-cell sequencing (PMID 30069046)
- ITGAL (integrin subunit alpha L): single-cell sequencing (PMID 30069046)
- ITIH5: single-cell sequencing (PMID 30069046)
- ITPK1-AS1: single-cell sequencing (PMID 30069046)
- ITSN1: single-cell sequencing (PMID 30069046)
- JAM2: single-cell sequencing (PMID 30069046)
- JHY: reported as C11orf63; single-cell sequencing (PMID 30069046)
- JMJD6: single-cell sequencing (PMID 30069046)
- JMJD7: single-cell sequencing (PMID 30069046)
- JPX: single-cell sequencing (PMID 30069046)
- KANK4: single-cell sequencing (PMID 30069046)
- KANSL1L: single-cell sequencing (PMID 30069046)
- KAT2A: single-cell sequencing (PMID 30069046)
- KATNAL1: single-cell sequencing (PMID 30069046)
- KBTBD6: single-cell sequencing (PMID 30069046)
- KCMF1 (potassium channel modulatory factor 1): single-cell sequencing (PMID 30069046)
- KCNA7: single-cell sequencing (PMID 30069046)
- KCNH6: single-cell sequencing (PMID 30069046)
- KCNJ14: single-cell sequencing (PMID 30069046)
- KCNJ3: single-cell sequencing (PMID 30069046)
- KCNJ5: single-cell sequencing (PMID 30069046)
- KCNQ1OT1: single-cell sequencing (PMID 30069046)
- KCP: single-cell sequencing (PMID 30069046)
- KDM3A: single-cell sequencing (PMID 30069046)
- KDM4A-AS1: single-cell sequencing (PMID 30069046)
- KDSR: single-cell sequencing (PMID 30069046)
- KHDC4 (KH domain containing 4, pre-mRNA splicing factor): reported as KIAA0907; single-cell sequencing (PMID 30069046)
- KIAA0319: single-cell sequencing (PMID 30069046)
- KIAA0408: single-cell sequencing (PMID 30069046)
- KIAA0753: single-cell sequencing (PMID 30069046)
- KIAA1614: single-cell sequencing (PMID 30069046)
- KIAA1656: single-cell sequencing (PMID 30069046)
- KIF1B: single-cell sequencing (PMID 30069046)
- KIR3DX1: single-cell sequencing (PMID 30069046)
- KLHL22: single-cell sequencing (PMID 30069046)
- KLHL27: single-cell sequencing (PMID 30069046)
- KNG1: single-cell sequencing (PMID 30069046)
- KPNA6: single-cell sequencing (PMID 30069046)
- KRABD2: single-cell sequencing (PMID 30069046)
- KREMEN1: single-cell sequencing (PMID 30069046)
- L1TD1: single-cell sequencing (PMID 30069046)
- L2HGDH: single-cell sequencing (PMID 30069046)
- LACTB: single-cell sequencing (PMID 30069046)
- LAIR1: single-cell sequencing (PMID 30069046)
- LAMA5: single-cell sequencing (PMID 30069046)
- LARS1: reported as LARS; single-cell sequencing (PMID 30069046)
- LAX1: single-cell sequencing (PMID 30069046)
- LDB3: single-cell sequencing (PMID 30069046)
- LENG8: single-cell sequencing (PMID 30069046)
- LEP: single-cell sequencing (PMID 30069046)
- LEPR: single-cell sequencing (PMID 30069046)
- LIAS: single-cell sequencing (PMID 30069046)
- LILRA5: single-cell sequencing (PMID 30069046)
- LILRB1: single-cell sequencing (PMID 30069046)
- LILRB3: single-cell sequencing (PMID 30069046)
- LIMD1: single-cell sequencing (PMID 30069046)
- LIMS3: reported as LIMS3L; single-cell sequencing (PMID 30069046)
- LIN52: single-cell sequencing (PMID 30069046)
- LINC00311: single-cell sequencing (PMID 30069046)
- LINC00574: single-cell sequencing (PMID 30069046)
- LINC00696: single-cell sequencing (PMID 30069046)
- LINC01530: single-cell sequencing (PMID 30069046)
- LINC01551: reported as C14orf23; single-cell sequencing (PMID 30069046)
- LINC01588: reported as C14orf182; single-cell sequencing (PMID 30069046)
- LINC02898: reported as C2orf91; single-cell sequencing (PMID 30069046)
- LINC02902: reported as C7orf65; single-cell sequencing (PMID 30069046)
- LINC02908: reported as C9orf139; single-cell sequencing (PMID 30069046)
- LMOD3: single-cell sequencing (PMID 30069046)
- LNPK: reported as KIAA1715; single-cell sequencing (PMID 30069046)
- LONP2: single-cell sequencing (PMID 30069046)
- LPAL2: single-cell sequencing (PMID 30069046)
- LPIN1: single-cell sequencing (PMID 30069046)
- LPP: single-cell sequencing (PMID 30069046)
- LRAT (lecithin retinol acyltransferase): single-cell sequencing (PMID 30069046)
- LRRC2: single-cell sequencing (PMID 30069046)
- LRRC27: single-cell sequencing (PMID 30069046)
- LRRC36: single-cell sequencing (PMID 30069046)
- LRRC57: single-cell sequencing (PMID 30069046)
- LRRC58: single-cell sequencing (PMID 30069046)
- LRRC74BNL: single-cell sequencing (PMID 30069046)
- LRRC8B: single-cell sequencing (PMID 30069046)
- LY6S-AS1: reported as C8orf31; single-cell sequencing (PMID 30069046)
- LYRM7: single-cell sequencing (PMID 30069046)
- MAB21L3: single-cell sequencing (PMID 30069046)
- MACC1: single-cell sequencing (PMID 30069046)
- MAFK: single-cell sequencing (PMID 30069046)
- MAGEB10: single-cell sequencing (PMID 30069046)
- MAGI3: single-cell sequencing (PMID 30069046)
- MALAT1: single-cell sequencing (PMID 30069046)
- MAN1B1-DT: reported as MAN1B1-AS1; single-cell sequencing (PMID 30069046)
- MANEAL: single-cell sequencing (PMID 30069046)
- MAP3K3: single-cell sequencing (PMID 30069046)
- MAP3K6: single-cell sequencing (PMID 30069046)
- MAP3K9: single-cell sequencing (PMID 30069046)
- MAP4K1: single-cell sequencing (PMID 30069046)
- MAPK10: single-cell sequencing (PMID 30069046)
- MAPK8IP3: single-cell sequencing (PMID 30069046)
- MARVELD3: single-cell sequencing (PMID 30069046)
- MAT1A: single-cell sequencing (PMID 30069046)
- MATCAP1: single-cell sequencing (PMID 30069046)
- MAVS: single-cell sequencing (PMID 30069046)
- MBD4: single-cell sequencing (PMID 30069046)
- MBOAT2: single-cell sequencing (PMID 30069046)
- MCAM: single-cell sequencing (PMID 30069046)
- MCHR2: single-cell sequencing (PMID 30069046)
- MCPH1: single-cell sequencing (PMID 30069046)
- MCTS1: single-cell sequencing (PMID 30069046)
- MCU: single-cell sequencing (PMID 30069046)
- MDGA1: single-cell sequencing (PMID 30069046)
- MDH1B: single-cell sequencing (PMID 30069046)
- MDM4: single-cell sequencing (PMID 30069046)
- MEAK7: reported as TLDC1; single-cell sequencing (PMID 30069046)
- MED15P9: single-cell sequencing (PMID 30069046)
- MED18: single-cell sequencing (PMID 30069046)
- MED29: single-cell sequencing (PMID 30069046)
- MEFV: single-cell sequencing (PMID 30069046)
- METTL16: single-cell sequencing (PMID 30069046)
- METTL17 (methyltransferase like 17): single-cell sequencing (PMID 30069046)
- METTL21A: single-cell sequencing (PMID 30069046)
- METTL2A: single-cell sequencing (PMID 30069046)
- METTL2B: single-cell sequencing (PMID 30069046)
- METTL6: single-cell sequencing (PMID 30069046)
- METTL8: single-cell sequencing (PMID 30069046)
- MFAP5: single-cell sequencing (PMID 30069046)
- MFHAS1: single-cell sequencing (PMID 30069046)
- MFSD11: single-cell sequencing (PMID 30069046)
- MFSD8: single-cell sequencing (PMID 30069046)
- MGAT4A: single-cell sequencing (PMID 30069046)
- MGC16275: single-cell sequencing (PMID 30069046)
- MICAL3 (microtubule associated monooxygenase, calponin and LIM domain containing 3): single-cell sequencing (PMID 30069046)
- MICOS10P1: single-cell sequencing (PMID 30069046)
- MID1: single-cell sequencing (PMID 30069046)
- MIGA1: reported as FAM73A; single-cell sequencing (PMID 30069046)
- MINDY2: reported as FAM63B; single-cell sequencing (PMID 30069046)
- MIR17HG: single-cell sequencing (PMID 30069046)
- MIRLET7BHG: single-cell sequencing (PMID 30069046)
- MKRN2OS: single-cell sequencing (PMID 30069046)
- MLLT10: single-cell sequencing (PMID 30069046)
- MLPH: single-cell sequencing (PMID 30069046)
- MMAA: single-cell sequencing (PMID 30069046)
- MMACHC: single-cell sequencing (PMID 30069046)
- MOCS3: single-cell sequencing (PMID 30069046)
- MOG: single-cell sequencing (PMID 30069046)
- MOGAT3: single-cell sequencing (PMID 30069046)
- MOK: single-cell sequencing (PMID 30069046)
- MOSMO: reported as C16orf52; single-cell sequencing (PMID 30069046)
- MOV10: single-cell sequencing (PMID 30069046)
- MPPED2: single-cell sequencing (PMID 30069046)
- MR1: single-cell sequencing (PMID 30069046)
- MRI1: single-cell sequencing (PMID 30069046)
- MRNIP: reported as C5orf45; single-cell sequencing (PMID 30069046)
- MS4A2: single-cell sequencing (PMID 30069046)
- MSL1 (MSL complex subunit 1): single-cell sequencing (PMID 30069046)
- MSRB3: single-cell sequencing (PMID 30069046)
- MTA1: single-cell sequencing (PMID 30069046)
- MTAP: single-cell sequencing (PMID 30069046)
- MTCL3: single-cell sequencing (PMID 30069046)
- MTG2: single-cell sequencing (PMID 30069046)
- MTHFR: single-cell sequencing (PMID 30069046)
- MTMR9: single-cell sequencing (PMID 30069046)
- MTX3: single-cell sequencing (PMID 30069046)
- MYCNOS: single-cell sequencing (PMID 30069046)
- MYEF2: single-cell sequencing (PMID 30069046)
- MYLK3: single-cell sequencing (PMID 30069046)
- MYO19: single-cell sequencing (PMID 30069046)
- MYO1F: single-cell sequencing (PMID 30069046)
- MYO3B: single-cell sequencing (PMID 30069046)
- MYO5A: single-cell sequencing (PMID 30069046)
- MYSM1: single-cell sequencing (PMID 30069046)
- MZF1: single-cell sequencing (PMID 30069046)
- N4BP2: single-cell sequencing (PMID 30069046)
- N4BP2L2: single-cell sequencing (PMID 30069046)
- NAA40: single-cell sequencing (PMID 30069046)
- NABP2: single-cell sequencing (PMID 30069046)
- NAPEPLD: single-cell sequencing (PMID 30069046)
- NAXD: reported as CARKD; single-cell sequencing (PMID 30069046)
- NCR3LG1: single-cell sequencing (PMID 30069046)
- NCRUPAR: single-cell sequencing (PMID 30069046)
- NEAT1: single-cell sequencing (PMID 30069046)
- NEIL1: single-cell sequencing (PMID 30069046)
- NEK11 (NIMA related kinase 11): single-cell sequencing (PMID 30069046)
- NEK3: single-cell sequencing (PMID 30069046)
- NEK8 (NIMA related kinase 8): single-cell sequencing (PMID 30069046)
- NFAT5: single-cell sequencing (PMID 30069046)
- NFATC2IP (nuclear factor of activated T cells 2 interacting protein): single-cell sequencing (PMID 30069046)
- NFKBIB: single-cell sequencing (PMID 30069046)
- NFS1: single-cell sequencing (PMID 30069046)
- NFYC-AS1: single-cell sequencing (PMID 30069046)
- NIF3L1: single-cell sequencing (PMID 30069046)
- NIPAL1: single-cell sequencing (PMID 30069046)
- NKD1: single-cell sequencing (PMID 30069046)
- NLN: single-cell sequencing (PMID 30069046)
- NLRP12: single-cell sequencing (PMID 30069046)
- NME6 (NME/NM23 nucleoside diphosphate kinase 6): single-cell sequencing (PMID 30069046)
- NMNAT1: single-cell sequencing (PMID 30069046)
- NMRK1: single-cell sequencing (PMID 30069046)
- NOL9: single-cell sequencing (PMID 30069046)
- NOM1: single-cell sequencing (PMID 30069046)
- NOS1: single-cell sequencing (PMID 30069046)
- NOX4: single-cell sequencing (PMID 30069046)
- NPHP3: single-cell sequencing (PMID 30069046)
- NPIPA2 (nuclear pore complex interacting protein family member A2): single-cell sequencing (PMID 30069046)
- NPIPA5: single-cell sequencing (PMID 30069046)
- NPIPB3: single-cell sequencing (PMID 30069046)
- NPIPB5: single-cell sequencing (PMID 30069046)
- NPIPB6: single-cell sequencing (PMID 30069046)
- NPIPB9: single-cell sequencing (PMID 30069046)
- NPTN-IT1 (NPTN intronic transcript 1): single-cell sequencing (PMID 30069046)
- NPTXR: single-cell sequencing (PMID 30069046)
- NR2C1: single-cell sequencing (PMID 30069046)
- NSUN6: single-cell sequencing (PMID 30069046)
- NSUN7: single-cell sequencing (PMID 30069046)
- NUMBL: single-cell sequencing (PMID 30069046)
- NUP50-DT: reported as NUP50-AS1; single-cell sequencing (PMID 30069046)
- NXF2: single-cell sequencing (PMID 30069046)
- NXF2B: single-cell sequencing (PMID 30069046)
- NXNL1: single-cell sequencing (PMID 30069046)
- NXPE3: single-cell sequencing (PMID 30069046)
- NYAP2: single-cell sequencing (PMID 30069046)
- OCLN (occludin): single-cell sequencing (PMID 30069046)
- ODAD1: reported as CCDC114; single-cell sequencing (PMID 30069046)
- ODF2L: single-cell sequencing (PMID 30069046)
- OLAH: single-cell sequencing (PMID 30069046)
- OMA1: single-cell sequencing (PMID 30069046)
- OPA3: single-cell sequencing (PMID 30069046)
- OPHN1: single-cell sequencing (PMID 30069046)
- ORAI2: single-cell sequencing (PMID 30069046)
- ORC4: single-cell sequencing (PMID 30069046)
- OSER1-DT: reported as OSER1-AS1; single-cell sequencing (PMID 30069046)
- OVGP1: single-cell sequencing (PMID 30069046)
- P2RX7: single-cell sequencing (PMID 30069046)
- P3H4: reported as LEPREL4; single-cell sequencing (PMID 30069046)
- PABPC1L: single-cell sequencing (PMID 30069046)
- PABPC1P2: single-cell sequencing (PMID 30069046)
- PAFAH1B2: single-cell sequencing (PMID 30069046)
- PALM2AKAP2: reported as PALM2; single-cell sequencing (PMID 30069046)
- PANK2 (pantothenate kinase 2): single-cell sequencing (PMID 30069046)
- PAXBP1: single-cell sequencing (PMID 30069046)
- PBOV1 (prostate and breast cancer overexpressed 1): single-cell sequencing (PMID 30069046)
- PBX4: single-cell sequencing (PMID 30069046)
- PCDH11X: single-cell sequencing (PMID 30069046)
- PCDH11Y: single-cell sequencing (PMID 30069046)
- PCED1B-AS1: single-cell sequencing (PMID 30069046)
- PCLAF: reported as KIAA0101; single-cell sequencing (PMID 30069046)
- PCMTD1: single-cell sequencing (PMID 30069046)
- PCSK5: single-cell sequencing (PMID 30069046)
- PDCD7: single-cell sequencing (PMID 30069046)
- PDE2A: single-cell sequencing (PMID 30069046)
- PDE4C: single-cell sequencing (PMID 30069046)
- PDE6A: single-cell sequencing (PMID 30069046)
- PDP2: single-cell sequencing (PMID 30069046)
- PDPR: single-cell sequencing (PMID 30069046)
- PDXDC2P: single-cell sequencing (PMID 30069046)
- PEX26: single-cell sequencing (PMID 30069046)
- PGCKA1: single-cell sequencing (PMID 30069046)
- PGP: single-cell sequencing (PMID 30069046)
- PHACTR4: single-cell sequencing (PMID 30069046)
- PHIP: single-cell sequencing (PMID 30069046)
- PHKG1: single-cell sequencing (PMID 30069046)
- PHKG2: single-cell sequencing (PMID 30069046)
- PHYKPL: single-cell sequencing (PMID 30069046)
- PIGM: single-cell sequencing (PMID 30069046)
- PIGO: single-cell sequencing (PMID 30069046)
- PIGU: single-cell sequencing (PMID 30069046)
- PIGX: single-cell sequencing (PMID 30069046)
- PIK3C2A: single-cell sequencing (PMID 30069046)
- PILRB: single-cell sequencing (PMID 30069046)
- PINK1-AS: single-cell sequencing (PMID 30069046)
- PIPOX: single-cell sequencing (PMID 30069046)
- PIWIL2: single-cell sequencing (PMID 30069046)
- PKD1 (polycystin 1, transient receptor potential channel interacting): single-cell sequencing (PMID 30069046)
- PLA2G6: single-cell sequencing (PMID 30069046)
- PLA2G7: single-cell sequencing (PMID 30069046)
- PLEKHA5: single-cell sequencing (PMID 30069046)
- PLEKHG4B: single-cell sequencing (PMID 30069046)
- PLEKHG6: single-cell sequencing (PMID 30069046)
- PLEKHG7: single-cell sequencing (PMID 30069046)
- PLXDC1: single-cell sequencing (PMID 30069046)
- PLXNB1: single-cell sequencing (PMID 30069046)
- PMS1: single-cell sequencing (PMID 30069046)
- PNMA8A: reported as PNMAL1; single-cell sequencing (PMID 30069046)
- PNPLA6 (patatin like domain 6, lysophospholipase): single-cell sequencing (PMID 30069046)
- PNPLA7: single-cell sequencing (PMID 30069046)
- PNPT1: single-cell sequencing (PMID 30069046)
- POFUT2: single-cell sequencing (PMID 30069046)
- POLH (DNA polymerase eta): single-cell sequencing (PMID 30069046)
- POLR1G: reported as CD3EAP; single-cell sequencing (PMID 30069046)
- POM121: single-cell sequencing (PMID 30069046)
- POM121L8P: single-cell sequencing (PMID 30069046)
- POU5F1: single-cell sequencing (PMID 30069046)
- PPM1B: single-cell sequencing (PMID 30069046)
- PPOX: single-cell sequencing (PMID 30069046)
- PPP1R3B: single-cell sequencing (PMID 30069046)
- PRELID2: single-cell sequencing (PMID 30069046)
- PRELP: single-cell sequencing (PMID 30069046)
- PRKAA1: single-cell sequencing (PMID 30069046)
- PRKD2: single-cell sequencing (PMID 30069046)
- PRKN: reported as PARK2; single-cell sequencing (PMID 30069046)
- PRKX: single-cell sequencing (PMID 30069046)
- PRKXP1: single-cell sequencing (PMID 30069046)
- PRORY: single-cell sequencing (PMID 30069046)
- PRR11: single-cell sequencing (PMID 30069046)
- PRR5-ARHGAP8: single-cell sequencing (PMID 30069046)
- PRRT3: single-cell sequencing (PMID 30069046)
- PRSS12 (serine protease 12): single-cell sequencing (PMID 30069046)
- PTAR1: single-cell sequencing (PMID 30069046)
- PTK6: single-cell sequencing (PMID 30069046)
- PTPN14: single-cell sequencing (PMID 30069046)
- PTPN2: single-cell sequencing (PMID 30069046)
- PURB: single-cell sequencing (PMID 30069046)

Cell type: SLC16A7+ cell, Lung
Cell Ontology: CL:0000066
Papers: A single-cell atlas of the airway epithelium reveals the CFTR-rich pulmonary ionocyte. Nature 2018 (PMID 30069046)
